# ZNF517 (zinc finger protein 517)

Organism: Homo sapiens
Source: DoRothEA, low-confidence levels D and E
Confidence scale: A (highest, curated) to E (lowest, predicted from motifs or co-expression)

Confidence E, positive mode of regulation (629):
AAAS, ABCC10, ABHD1, ABHD14A, ABHD14B, ABTB1, ACAD10, ACBD3, ACBD4, ACBD6, ACCS, ACOT8, ACSF3, ACSL4, ACTR1B, ACTR2, ACTR3, ADAM11, ADAMTS13, ADCK5, ADHFE1, AGAP3, AGBL5, AKIP1, AKT2,
ALKBH4, AMDHD2, AMT, ANAPC2, ANKMY1, ANKRD23, ANKRD39, ANKRD54, ANKS3, AP4M1, APBB3, APC2, ARF4, ARFGAP2, ARFGAP3, ARHGAP33, ARIH2OS, ARL16, ARMCX4, ARRDC1, ASB13, ASB16, ASMTL, ATF6B, ATP1B3,
B3GALT4, BAIAP2L2, BBS2, BBS4, BCL7A, BCS1L, BOLA1, BPHL, BRAT1, BRF1, BTBD2, C11orf68, C14orf93, C15orf40, C16orf86, C17orf75, C19orf18, C19orf44, C1orf35, C20orf204, C21orf58, C2orf68, C2orf81, C3orf18, C6orf136,
C8orf82, CACTIN, CAPS, CARF, CARS2, CBFA2T2, CBX7, CCDC106, CCDC127, CCDC183, CCDC24, CCDC47, CCDC61, CCER2, CCHCR1, CCS, CCT2, CCT6A, CCT8, CDAN1, CDIPT, CDK9, CDPF1, CDV3, CFAP410,
CHST12, CHST14, CIRBP, CIZ1, CLCN2, CLDND2, CLK2, CMTR1, CNNM3, COA5, COG8, COMMD3, COMMD4, COPS7B, COQ4, COX19, CPLANE2, CRAMP1, CREB3L4, CRIPAK, CROCC, CRTC1, CTDSP1, CTDSPL, CTNNBIP1,
CTSF, CYCS, CYSRT1, CZIB, D2HGDH, DALRD3, DBF4B, DCAF8, DCAKD, DCP1B, DDX21, DEF8, DENND6B, DFFB, DGCR2, DGCR6, DGCR6L, DHRS12, DHX58, DIPK1B, DMAP1, DNAJB11, DNAJC4, DNMT3B, DPH7,
DRD4, DTX3, DUSP28, DVL2, DYRK1B, ECHDC2, EFS, EHMT2, EIF2D, EIF2S1, EIF2S2, EIF3J, EIF4E, ELOC, ENDOV, ENKD1, ERMARD, ERP44, EXOC3, EXOC7, EZH1, FAAP100, FAHD2A, FAHD2B, FAM117A,
FAM228B, FAM229A, FAM3A, FAM53A, FAM76A, FAM86B1, FASTK, FBRSL1, FBXL12, FBXL9P, FBXO24, FBXO41, FBXO44, FBXW4, FCSK, FGF22, FIZ1, FKBP8, FLYWCH1, FOXRED1, FRS3, FUZ, GALT, GARS1, GATD1,
GFER, GGA1, GHDC, GIGYF1, GLI4, GNPNAT1, GOLGA1, GPS1, GRTP1, GTF2IRD2, GTF2IRD2B, GTF3C5, GTPBP3, HAT1, HCCS, HDAC11, HEXD, HEXIM2, HIF1A, HIRIP3, HNRNPH2, HSD11B1L, HSPA5, HSPA9, HYAL1,
HYI, HYKK, ICA1L, IFFO1, IFT140, IGFALS, IGSF8, IL11RA, IL17RC, INCA1, ING4, ING5, INHA, INO80E, INPP5E, INPPL1, INTS1, INTS11, INTS15, IQCC, IQCN, IQSEC1, IQSEC2, IRF4, JADE2,
JRK, KANSL3, KIAA1614, KIF22, KLC4, KLHDC8B, KLHDC9, KLHL22, KMT5C, KPNA2, KRABD3, L3MBTL1, LDB1, LDHA, LETMD1, LGALS4, LMF1, LMF2, LRRC14, LRRC45, LRRC59, LRRC75B, LRSAM1, LRTOMT, LTO1,
LYRM9, LYSMD4, MADCAM1, MADD, MAN1B1, MAP4K2, MAPRE1, MARCHF8, MAU2, MBD6, MCM7, MCRS1, MED16, MED22, MEGF8, METTL25B, MGAT4B, MIB2, MIEF2, MINDY1, MKS1, MLST8, MMS19, MORN1, MORN4,
MOSPD3, MRI1, MRPL43, MST1, MTA1, MTERF2, MTFR1L, MTHFSD, MXD4, MYO15A, MZF1, NAA50, NAGPA, NEIL1, NELFB, NEURL4, NFKBIL1, NHLRC4, NICN1, NINL, NIPA2, NISCH, NLRX1, NME3, NMRAL1,
NOL9, NOXA1, NPEPL1, NPRL2, NPRL3, NRBP2, NT5M, NTHL1, NUBP2, NUDCD3, NUMA1, OBSL1, OGFOD3, ORAI3, OTUD5, P4HTM, PAAF1, PACS2, PANX1, PARP16, PARP3, PARP6, PATZ1, PCSK4, PDE6B,
PDIA6, PELI3, PEX11G, PEX39, PGAP3, PGK1, PHYHD1, PI4KB, PIGQ, PIP4K2B, PJVK, PKD1, PLA2G6, PLEKHG4, PNMA8B, PNP, PNPLA7, POGZ, POLL, POLM, POMP, POMT1, POU6F1, PPIL2, PPM1M,
PPOX, PPP1R3E, PPP2CA, PPP2R3B, PPP6R2, PRMT7, PROCA1, PRR12, PRRT1, PRSS50, PRX, PSMD14, PSMD7, PTCD1, PTP4A1, RAB11FIP3, RAB1A, RAB40B, RAB40C, RABEP2, RABL2A, RAD23B, RAN, RANBP3, RBM4B,
RECQL5, REPIN1, RETREG3, RFNG, RNASEH2C, RNF170, RNF215, RNF220, RXRB, SARM1, SARS2, SCAP, SCNN1D, SCRN2, SEC24A, SEMA6C, SH2B1, SH3GLB2, SIRT3, SIRT5, SIX5, SLC25A42, SLC25A45, SLC27A1, SLC27A5,
SLC29A1, SLC2A11, SLC2A4RG, SLC33A2, SLC35E2B, SLC35H1, SLC37A4, SLC41A3, SLC48A1, SLC6A16, SMIM10L2A, SMIM10L2B, SMO, SNHG28, SNX15, SNX21, SORBS3, SPACA9, SPAG8, SPATA25, SPATA33, SPG7, SPHK2, SPRN, SPSB3,
SSH3, STAG3, STK25, STKLD1, STMN3, STRAP, SUGP1, SUOX, SWSAP1, SYNE4, SYNGR1, TAB1, TAF13, TAF6L, TAOK2, TARS1, TARS2, TBC1D13, TBC1D17, TCEA2, TCP1, TCTA, TCTN2, TEF, TEKTIP1,
TFAP4, TFDP2, THAP3, THAP7, THAP8, THEM4, THNSL2, THYN1, TIGD5, TJAP1, TK2, TKFC, TMCO6, TMED2, TMEM116, TMEM129, TMEM134, TMEM143, TMEM175, TMEM187, TMEM219, TMEM222, TMEM240, TMEM25, TMEM42,
TMEM80, TMEM8B, TMEM91, TMEM94, TMUB2, TNK2, TNRC18, TOM1L2, TOP1, TPCN1, TRAPPC12, TRAPPC2L, TRAPPC6A, TRIM3, TRIM41, TRIM65, TRMT10B, TRMT2A, TRPT1, TSC1, TSC2, TSLIG3C, TSNARE1, TSPOAP1, TSSK6,
TTC31, TUBG2, TUBGCP6, TUT1, TXN, TXNRD2, TYSND1, UAP1, UBE2N, UBE3B, UBOX5, UBQLN1, UCK1, ULK2, UNK, UNKL, URGCP, USF2, USHBP1, USP19, USP20, USP40, VAMP2, VDAC1, VMA22,
VMAC, VPS11, VPS26B, VPS37D, VPS39, VPS51, VPS52, WBP1, WDR24, WDR59, WDTC1, XAB2, XPC, XRCC1, XYLT2, YPEL3, YWHAB, YWHAG, ZBTB22, ZBTB3, ZC3H4, ZCWPW1, ZDHHC1, ZER1, ZFP14,
ZFP2, ZFP41, ZFTRAF1, ZFYVE21, ZMYM3, ZNF133, ZNF135, ZNF142, ZNF174, ZNF18, ZNF205, ZNF211, ZNF212, ZNF213, ZNF251, ZNF282, ZNF302, ZNF316, ZNF335, ZNF345, ZNF358, ZNF362, ZNF414, ZNF444, ZNF446,
ZNF491, ZNF496, ZNF497, ZNF500, ZNF512B, ZNF540, ZNF554, ZNF577, ZNF580, ZNF596, ZNF599, ZNF607, ZNF688, ZNF707, ZNF740, ZNF76, ZNF763, ZNF764, ZNF768, ZNF775, ZNF783, ZNF784, ZNF837, ZNF839, ZNF84,
ZNF846, ZNF862, ZSCAN26, ZSWIM9
